Compound: isoetharine
Species: Homo sapiens
Database: DSigDB
Evidence: approved drug, PubChem bioassay activity

Targets (2):
- ADRB2 (adrenoceptor beta 2): Kd 1.0 uM
- VDR (vitamin D receptor): Potency 50.1187 uM
